histone mRNA metabolic process
Homo sapiens, Gene Ontology annotations

The chemical reactions and pathways involving an mRNA encoding a histone.

Identifier: GO:0008334
Synonyms: histone mRNA metabolism
Parent terms: is a mRNA metabolic process
Child terms with annotated genes: mRNA 3'-end processing by stem-loop binding and cleavage (8); histone mRNA catabolic process (22)
Aspect: biological process
Evidence codes: IEA electronic annotation; IMP mutant phenotype; TAS traceable author statement

Genes annotated directly (4):
- SSB (small RNA binding exonuclease protection factor La): involved in, TAS PMID:9154801
- NCBP2 (nuclear cap binding protein subunit 2): involved in, IMP PMID:17499042; IEA
- NCBP1 (nuclear cap binding protein subunit 1): involved in, IMP PMID:17499042; IEA
- MBLAC1 (metallo-beta-lactamase domain containing 1): involved in, IMP PMID:30507380

Complexes and other annotated entities (1):
- Nuclear cap-binding complex: involved in, IMP PMID:17499042

Further genes annotated to more specific terms (25):
- ATM (ATM serine/threonine kinase)
- CPSF2 (cleavage and polyadenylation specific factor 2)
- CPSF3 (cleavage and polyadenylation specific factor 3)
- CSTF2 (cleavage stimulation factor subunit 2)
- DCP2 (decapping mRNA 2)
- EXOSC10 (exosome component 10)
- EXOSC4 (exosome component 4)
- FIP1L1 (factor interacting with PAPOLA and CPSF1)
- H2AC2P (H2A clustered histone 2, pseudogene)
- LSM1 (LSM1 homolog, mRNA degradation associated)
- LSM10 (LSM10, U7 small nuclear RNA associated)
- LSM11 (LSM11, U7 small nuclear RNA associated)
- MTPAP (mitochondrial poly(A) polymerase)
- SLBP (stem-loop histone mRNA binding protein)
- SNRPB (small nuclear ribonucleoprotein polypeptides B and B1)
- SNRPD3 (small nuclear ribonucleoprotein D3 polypeptide)
- SNRPE (small nuclear ribonucleoprotein polypeptide E)
- SNRPF (small nuclear ribonucleoprotein polypeptide F)
- SNRPG (small nuclear ribonucleoprotein polypeptide G)
- SYMPK (symplekin scaffold protein)
- TENT2 (terminal nucleotidyltransferase 2)
- TENT4B (terminal nucleotidyltransferase 4B)
- UPF1 (UPF1 RNA helicase and ATPase)
- XRN1 (5'-3' exoribonuclease 1)
- ZNF473 (zinc finger protein 473)
